Organism: Homo sapiens
Source: HGNC gene groups

Members (3):
- CISD1
- CISD2
- CISD3

Gene group: CDGSH iron sulfur domain containing (CISD)
References: PMID:28205535.
Identifier: HGNC group 481
